microRNA set: PKNOX2
Species: Homo sapiens
Database: miEAA, miRTarBase mature

microRNAs (35):
hsa-miR-625-5p hsa-miR-185-5p hsa-miR-4447 hsa-miR-1275 hsa-miR-6780b-5p hsa-miR-6825-5p hsa-miR-4271 hsa-miR-4306 hsa-miR-2114-3p hsa-miR-4723-5p hsa-miR-4472 hsa-miR-5010-5p hsa-miR-6829-3p hsa-miR-6783-5p hsa-miR-149-3p hsa-miR-1185-2-3p hsa-miR-6883-5p hsa-miR-4323 hsa-miR-4644 hsa-miR-6785-5p hsa-miR-5698 hsa-miR-7111-5p hsa-miR-4665-5p hsa-miR-5193 hsa-miR-6823-3p
hsa-miR-92a-2-5p hsa-miR-665 hsa-miR-6734-3p hsa-miR-4525 hsa-miR-6791-3p hsa-miR-5192 hsa-miR-6870-5p hsa-miR-4728-5p hsa-miR-4725-3p hsa-miR-671-5p
